CREB3L1 (Homo sapiens): relations recorded in MSigDB transcription factor motif sets

CREB3L1 has its expression controlled by EGR1; FOXA1; GTF3A; MEIS1; NHLH1; OR5I1; POU2F1; REPIN1; SP3; SREBF1; TCF12; TFAP2A; TFAP2C; TFAP4.